Pathway: Caspase cascade in apoptosis
Species: Mus musculus
Database: NCI-Nature Pathway Interaction Database, Enrichment Map gene sets
Note: members projected from human orthologs

Genes (50):
Bax, Numa1, Ripk1, Slk, Prf1, Lmnb1, Cfl2, Srebf1, Casp8, Krt18, Dffb, Vim, Limk1, Casp1, Xiap, Arhgdib, Casp9, Sptan1, Tradd, Ptk2, Cradd, Tfap2a, Top1, Parp1, Casp6,
Gsn, Madd, Acta1, Traf2, Tnfrsf1a, Casp4, Casp2, Birc3, Birc2, Bcl2, Lmna, Pidd1, Gas2, Dffa, Lmnb2, Diablo, Gzmb, Casp7, Bid, Tnf, Casp3, Satb1, App, Apaf1, Map3k1
